# RORB (RAR related orphan receptor B)

Organism: Homo sapiens
Source: ChEA3, Enrichr query co-occurrence library
Content: the 300 genes that most often appear with the factor in gene lists submitted for enrichment analysis

Co-occurring genes (299):
NTRK2, EGR1, NR4A2, DCLK1, SOX5, LPAR1, BHLHE40, FOS, MEF2C, RORA, SERPINB8, DLEC1, CDH19, PXDN, DPYSL2, PTPRD, NR2F1, CACNA1A, DIO2, NFIA, NRXN1, FZD9, PCDH7, CACNA2D1, CADPS2,
CHD6, NR4A1, PCDH9, DDR2, NCAM1, SYT1, PTP4A3, SEMA3A, PLPPR3, ETV1, TOX, IGFBP5, EPAS1, CDH13, NR4A3, PTN, ADCY1, LHFPL3, DUSP6, MLF2, CDH2, VCAN, ABCA1, SOX11, NCOA3,
MAFB, NEGR1, SLC4A4, KCNMA1, EGR2, MEIS2, PDE10A, PAEP, SLC1A2, HOOK2, HDAC9, ID4, PPARGC1A, IGFBP3, CDH6, FGFR1, ENPP2, FAT3, GRIK5, ADAMTS1, RGS2, EPHA3, ELAVL2, EDNRB, SEMA6D,
GABRB3, SEMA6A, PDE4D, EGR3, ESRRG, SLIT2, FOXP2, EDIL3, MRTFA, PTGS2, HOOK1, CXCL10, LSAMP, ALDH1A1, BDNF, EPHA7, NFIB, SOX9, EFNA5, CCN2, PLCB1, DACH1, TNC, ZBTB16, CADM2,
NLGN1, CADM1, EFEMP1, SFRP1, GAS7, FLRT2, ID2, DUSP12, KIF5C, TCF7L2, THBS1, THRB, ZFPM2, SLC7A11, CAMK2N1, GAP43, LRIG1, PIK3R1, ROBO1, PRKCB, EPHA5, GRIA3, TIMP3, RARB, CHRM3,
S1PR1, PCDH10, SLC1A3, BCL11A, ROBO2, SLC8A1, SNAP25, ZBTB20, RGS4, SGK1, PLXNA2, ADGRL2, LOXL2, SATB1, SLC24A2, TGFB2, MAF, PLXNA1, SEMA5A, PLXNA4, ARAP2, PCDHB16, ANKS1B, PLPP3, NR2F2,
SOX2, PTPRT, RELN, CDKN1A, CUX2, CCND2, SOX6, GPM6A, INHBA, SFRP2, PTPRZ1, PKN1, SERPINE2, MPP2, RND3, HHAT, LPL, EPHA4, ZEB2, KCNB1, ANK1, CPAMD8, JUN, OPCML, TRPS1,
NRN1, PPP2R2B, KIT, NPTX2, NTM, NCALD, VSIG2, ANK3, ADM, NPTX1, NRCAM, SPOCK1, ENC1, RCAN2, PRKG1, SPRY2, ZFHX4, MET, DDX11, CRIM1, MMP16, CXXC1, AURKB, EBF1, TENM2,
PBX1, OLFM1, LGALS12, GJA1, RBFOX1, NCAM2, ETV5, SULF1, PLXDC2, SPARCL1, TENM1, CHRDL1, HEY2, PCDH17, KLF4, PLK2, GEM, DLGAP1, SORBS2, CDH11, IGF1, FUT9, MAP1B, CNTNAP2, PRDM1,
CELSR1, CHEK2, PDZRN3, ALCAM, GRIA2, TINAGL1, AKR1B1, NPAS3, LRATD1, ADCY2, CDH4, SULF2, FOSB, NTN1, NRXN3, RUNX1T1, MGLL, SCN8A, PDE4B, CTNND2, THBS2, VEGFA, TAC1, TSHZ3, BASP1,
DDAH1, CCN1, RIMS2, PAPPA, CYP26B1, CXCL14, BMP2, ANK2, SEMA3C, EFNB2, SORL1, PDZD2, CNTN1, FGFR3, CXCL12, KITLG, CELF2, FGFR2, ITGB8, ANXA1, PCDHA@, CYRIA, SORCS1, POU3F2, GPC6,
KHDRBS3, SCG2, ATP1A2, GABRB2, ATP1B1, MGP, EYA1, RGS16, ADCY8, LRRC4C, TRIM9, GLI3, DPYSL3, KALRN, KCNQ5, CA2, VCAM1, GNAO1, TMEM47, PDE7B, NELL2, NR3C1, SATB2, RBMS3
